Transcription factor: Zfp30 (zinc finger protein 30)
Species: Mus musculus
Database: DoRothEA, low-confidence levels D and E
Confidence scale: A (highest, curated) to E (lowest, predicted from motifs or co-expression)

Confidence E, positive mode of regulation (162):
Abraxas1, Acvr2a, Acvr2b, Akap10, Alg10, Appbp2, Arid4a, Asb7, Atf7ip, Atxn3, Baz2b, Bicral, Bptf, Brwd1, Carf, Casp8ap2, Cbr4, Ccdc186, Ccdc66, Ccp110, Cep295, Cep44, Cep97, Chd6, Clasp2,
Cplane1, Crbn, Cryzl1, Cul5, Dcaf17, Dennd10, Dop1a, Dpp8, Dpy19l4, Efcab7, Eif2ak2, Eri2, Etaa1, Fancm, Fbxl4, Fbxo3, Gopc, Haus3, Ints2, Klhl28, Krit1, Lnpep, Lrig2, Lrrc37a, Mblac2,
Mbtd1, Mcm9, Med23, Mindy2, Mllt10, Mms22l, Mphosph9, Mrs2, Mtx3, Naa16, Ncoa2, Nemp1, Nhlrc2, Nhlrc3, Nsd3, Obi1, Orc4, Pkn2, Ppip5k2, Psip1, Ptpn4, Pum2, Qser1, Rad50, Rbak,
Rbm41, Rbm43, Rcor3, Rest, Rfx7, Rmi1, Rnf170, Rpap2, Rsbn1l, Rsf1, Rsl1, Rufy2, Scyl3, Senp7, Sepsecs, Setdb2, Skic3, Skp2, Slc25a40, Spata7, Stx7, Supt20, Tasor, Tent2, Thumpd1,
Tmem161b, Tmtc3, Tnrc6a, Tnrc6b, Togaram1, Trim23, Ttc21b, Tubgcp3, Tyw5, Ubn2, Ubxn7, Usp28, Usp46, Vps36, Vps50, Wdr48, Zbtb14, Zbtb41, Zbtb44, Zc3h14, Zfp112, Zfp14, Zfp148, Zfp180, Zfp260,
Zfp273, Zfp292, Zfp354c, Zfp383, Zfp39, Zfp397, Zfp429, Zfp451, Zfp455, Zfp456, Zfp457, Zfp493, Zfp507, Zfp566, Zfp58, Zfp595, Zfp606, Zfp623, Zfp644, Zfp708, Zfp72, Zfp738, Zfp78, Zfp780b, Zfp790,
Zfp82, Zfp85, Zfp87, Zfp874a, Zfp874b, Zfp90, Zfp953, Zfy1, Zfy2, Zmym1, Zmym4, Zscan12
